Organism: Drosophila melanogaster
Source: Alliance of Genome Resources disease annotations
Evidence codes: IEA electronic annotation

Associated genes (2):
- RpL10 (Ribosomal protein L10): implicated via orthology, IEA based on RPL10 (Sce)
- Trs20 (TRAPP subunit 20): implicated via orthology, IEA based on TRS20 (Sce)

Disease: spondyloepiphyseal dysplasia congenita
A spondyloepiphyseal dysplasia characterized by disproportionate short stature (short trunk), abnormal epiphyses, and flattened vertebral bodies that has material basis in heterozygous mutation in the COL2A1 gene on chromosome 12q13.11.
Identifier: DOID:14789
Synonyms: SEDC; SED congenita; SED, congenital type; Spondyloepiphyseal dysplasia, congenital type; SPONDYLOEPIPHYSEAL DYSPLASIA TARDA, X-LINKED; SEDT
Parent terms: is a autosomal dominant disease; is a spondyloepiphyseal dysplasia
